ZBTB33 (zinc finger and BTB domain containing 33)
Homo sapiens, ChEA3 tissue library, all tissues

Content: genes co-expressed with the factor in samples of this tissue

Co-expressed genes (300):
EIF4G2 CAPRIN1 PTGES3 GNA13 SMG8 HNRNPK YWHAQ RBM12 FUBP1 DHX15 DLX1 TMEM123 ZDHHC17 SMARCAD1 TCEA1 RB1 PTP4A1 NONO SRSF1 NRAS KIF5B NUDT21 TSTD2 SMARCA5 HNRNPU
HNRNPA1 EPHA3 SP3 RBM26 PLEKHA8 WASF1 LBR CCNJ TMPO SLC30A9 CBX5 EID1 RNF38 PCDHB2 TET3 POLR2M KDM1B CREBZF HSF2 DENND4C RCN2 HNRNPDL TOP2B SF3B1 PFN2
DHX9 RP11-598P20.3 HNRNPH3 SH2D4B NUP205 CEP170 HDAC2 ZNF254 CSDE1 PUM2 AP1AR ZRANB2 SQLE SLC25A24 NUP153 HDAC9 DLX2 PPP2CA USP1 AZIN1 HS6ST2 HNRNPC MAPK6 MLLT11 ZNF24
TIA1 NUFIP2 UBQLN1 HMGN1 DHX40 HNRNPH2 XPO1 CGGBP1 PUM1 RAB8B AGTPBP1 GPSM2 CDC73 OTUB2 CD2AP DIPK2A RNF138 BTBD1 B3GNT2 FAM149B1 UHRF1 UBXN7 ZNF682 DDX3X SCOC
CDK17 KLHL11 CEBPG EBAG9P1 MED13 TUBB3 TOPBP1 GTF2I MARCHF5 RB1CC1 LRPPRC WSB1 NHLRC2 OSBPL8 GNG2 DPY19L3 G3BP2 KDM3A PAIP1 DCP2 DDX5 ACTR2 PROSER1 PANK3 PAPOLA
MSL2 L3MBTL3 DYNC1I2 TASOR2 CNOT1 ZNF670 TARDBP ZNF569 NR2E1 SRP9 PLEKHF2 TASOR CKAP5 UBE2D3 RBBP4 TIPARP MACIR TMEM184C CARS2 RBM12B PAQR3 UBE2D1 NUP133 STRAP AC097523.3
TRIP12 MKLN1 UBQLN2 CUL5 SPAST TPGS2 ARPP19 HNRNPR DCC ATP11C MTRNR2L12 TAPT1 UBA2 EIF4B TUBB2BP1 ZNF146 SLC38A1 EXOC5 CANX HEATR1 PRKDC SUZ12 MOB4 BTAF1 PCDHB3
API5 TSN MIB1 OBI1 SMC4 KIF11 BBS10 PIK3R3 SMARCE1 CD164 ARL6IP6 ZFR CUL4B RP11-203L2.3 AC009133.23 RSBN1 ATXN7L3B TUBB UBAP2L NBN IPO8 SMN2 CAND1 AP3S1 BLTP3B
YOD1 CSE1L RUMY4 ASPM AASDHPPT ST8SIA2 BTBD17 RP11-462D18.2 UBTD2 STMN1 STK26 MTPN ATF2 CNN3 PDS5A PRPF8 DLGAP5 ZKSCAN8 NCBP1 ARL5A SKP2 NUDT11 TOMM20 NCAPG SF3B3
OPA1 WAPL RAB14 KBTBD6 SLF1 YWHAZ HEATR5B SNRNP200 CRKL SIN3A RP11-835E18.4 RBM15 AP1G1 NAP1L1 TAS2R18P UBE3A SERBP1 ERI2 FEM1B CDKN1B CNOT11 RALGAPB USP24 SLC6A15 UBR5
WEE1 HSPA13 FNBP1L KLF10 XPOT WDR47 ZBTB10 RANBP2 RP11-724O16.1 STT3B CTDSPL2 PJA1 NCAPG2 NAA35 TNPO1 CBX3 IVNS1ABP PIK3C2A ZMYM1 KLHL15 LANCL1 VBP1 PABIR1 ABCE1 SRSF5
CHMP7 CHTOP RALGAPA1 G3BP1 CLTC RP11-259G18.3 SPIN3 ATAD1 RPL30P14 TCP1 CRMP1 POLR2B SRPK1 ZNF711 ATAD2B CHML FAF1 NAA50 HP1BP3 MTMR1 SFPQ SMC3 ZXDB IPO7 ZNF507
